Structure: parietal pleura
Species: Mus musculus
Database: Alliance of Genome Resources curated wild-type expression
Identifier: EMAPA:16776
Parent terms: part of pleura
Aspect: anatomical structure

Genes expressed here (8):
- Fap (fibroblast activation protein): (TS23, RNA in situ) PMID:21267068
- Fras1 (Fraser extracellular matrix complex subunit 1): (TS22, RNA in situ) PMID:23536828
- Muc16 (mucin 16): (TS24, RNA in situ) PMID:18637025
- Gata4 (GATA binding protein 4): (TS22, immunohistochemistry) PMID:23536828
- Upk3b (uroplakin 3B): (TS26, RNA in situ) PMID:25389758
- Aldh1a2 (aldehyde dehydrogenase family 1, subfamily A2): (TS19, RNA in situ) PMID:10862743
- Frem2 (Fras1 related extracellular matrix protein 2): (TS22, RNA in situ) PMID:23536828
- Thbs2 (thrombospondin 2): (TS24, RNA in situ) PMID:8400410
